Organism: Homo sapiens
Source: Enrichr library Rummagene kinases
Set type: gene sets mined from supplementary tables of open-access papers
Resource: https://rummagene.com/

Genes (65):
- ADAM2 (ADAM metallopeptidase domain 2)
- ADAM28 (ADAM metallopeptidase domain 28)
- ADAMTS6 (ADAM metallopeptidase with thrombospondin type 1 motif 6)
- AFF1 (ALF transcription elongation factor 1)
- ALCAM (activated leukocyte cell adhesion molecule)
- ANKRD17 (ankyrin repeat domain 17)
- ASPA (aspartoacylase)
- ATL1 (atlastin GTPase 1)
- CCDC88B (coiled-coil and HOOK domain protein 88B)
- CCSER1 (coiled-coil serine rich protein 1)
- CD44 (CD44 molecule (IN blood group))
- CDH12 (cadherin 12)
- CEP44 (centrosomal protein 44)
- CLHC1 (clathrin heavy chain linker domain containing 1)
- CUL2 (cullin 2)
- CYLC2 (cylicin 2)
- D2HGDH (D-2-hydroxyglutarate dehydrogenase)
- DAB1 (DAB adaptor protein 1)
- EFCAB5 (EF-hand calcium binding domain 5)
- FAM13A (family with sequence similarity 13 member A)
- FAM169A (family with sequence similarity 169 member A)
- GKN1 (gastrokine 1)
- GPM6A (glycoprotein M6A)
- GTF3C3 (general transcription factor IIIC subunit 3)
- GTPBP10 (GTP binding protein 10)
- HERC4 (HECT and RLD domain containing E3 ubiquitin protein ligase 4)
- IL23R (interleukin 23 receptor)
- IL36A (interleukin 36 alpha)
- KCNAB2 (potassium voltage-gated channel subfamily A regulatory beta subunit 2)
- MTBP (MDM2 binding protein)
- MYOM2 (myomesin 2)
- NAALADL2 (N-acetylated alpha-linked acidic dipeptidase like 2)
- NCOA2 (nuclear receptor coactivator 2)
- NFKBIZ (NFKB inhibitor zeta)
- PAK2 (p21 (RAC1) activated kinase 2)
- PCDH9 (protocadherin 9)
- PLAAT5 (phospholipase A and acyltransferase 5)
- PNISR (PNN interacting serine and arginine rich protein)
- POLH (DNA polymerase eta)
- PPFIA2 (PPFI scaffold protein A2)
- PRDM2 (PR/SET domain 2)
- RAB4A (RAB4A, member RAS oncogene family)
- RAD17 (RAD17 checkpoint clamp loader component)
- RAPGEF2 (Rap guanine nucleotide exchange factor 2)
- RASSF6 (Ras association domain family member 6)
- RNF217 (ring finger protein 217)
- ROPN1 (rhophilin associated tail protein 1)
- ROPN1B (rhophilin associated tail protein 1B)
- RORA (RAR related orphan receptor A)
- SCN1A (sodium voltage-gated channel alpha subunit 1)
- SLC16A9 (solute carrier family 16 member 9)
- SLC17A6 (solute carrier family 17 member 6)
- SPATA16 (spermatogenesis associated 16)
- ST3GAL5 (ST3 beta-galactoside alpha-2,3-sialyltransferase 5)
- SUPT3H (SPT3 homolog, SAGA and STAGA complex component)
- TP63 (tumor protein p63)
- TPK1 (thiamin pyrophosphokinase 1)
- TRIM31 (tripartite motif containing 31)
- TYRP1 (tyrosinase related protein 1)
- USP48 (ubiquitin specific peptidase 48)
- VGLL1 (vestigial like family member 1)
- VTA1 (vesicle trafficking 1)
- ZFP41 (ZFP41 zinc finger protein)
- ZNF286A (zinc finger protein 286A)
- ZNF286B (zinc finger protein 286B (pseudogene))

Set: PMC7299312-pgen.1008601.s017.xlsx-Endo I DM DE association-Unnamed 3 DMPK
Study: PMC7299312
